# Agr2 data

Organism: Homo sapiens
Source: Enrichr library Enrichr Users Contributed Lists 2020
Set type: gene lists contributed by users
Resource: https://maayanlab.cloud/Enrichr

Genes (57):
ABCF1, AGR2, AHCY, AP3B1, APOA1, ARF4, CALR, COPA, COPB1, COPB2, COPE, DLD, EEF1A1, EEF1A1P5, EEF1G, EIF2S1, EIF2S2, F13A1, FARSA, GDI2, GLUD1, GLUD2, GOT2, GSTM1, GSTM5,
HNRNPU, HSP90AA1, HSP90AA4P, HSP90B1, HSP90B2P, HSPD1, NAP1L1, PABPC1, PABPC3, PDIA4, PNLIPRP1, PRPF19, PRSS1, PRSS2, PRSS3, PRSS3P2, RAB5C, RALY, RPN1, RPN2, RSL1D1, SLC25A5, SNRPD2, SUCLG1, TCP1,
TKT, TUBA1B, TUBA4A, VAT1, VDAC1, YBX1, YWHAQ
